Organism: Homo sapiens
Source: Probes & Drugs

Targets (7):
- ALDH1A1 (aldehyde dehydrogenase 1 family member A1): biochemical pActivity 5.45
- ATIC (5-aminoimidazole-4-carboxamide ribonucleotide formyltransferase/IMP cyclohydrolase): biochemical pActivity 4.77
- CYP1A2 (cytochrome P450 family 1 subfamily A member 2): biochemical pActivity 5.4
- HPGD (15-hydroxyprostaglandin dehydrogenase): biochemical pActivity 5.45
- HSD17B10 (hydroxysteroid 17-beta dehydrogenase 10): biochemical pActivity 5.55
- LEF: biochemical pActivity 5.5
- SMN1 (survival of motor neuron 1, telomeric): biochemical pActivity 5.4

Compound: NSC-26699
